positive regulation of vascular associated smooth muscle cell proliferation
Gallus gallus, Gene Ontology annotations

Any process that activates or increases the frequency, rate or extent of vascular smooth muscle cell proliferation.

Identifier: GO:1904707
Synonyms: positive regulation of vascular smooth muscle cell proliferation; positive regulation of VSMC proliferation; up regulation of vascular smooth muscle cell proliferation; up regulation of VSMC proliferation; up-regulation of vascular smooth muscle cell proliferation; up-regulation of VSMC proliferation
Parent terms: is a positive regulation of smooth muscle cell proliferation; is a regulation of vascular associated smooth muscle cell proliferation
Regulates: positively regulates vascular associated smooth muscle cell proliferation
Aspect: biological process
Evidence codes: IEA electronic annotation

Genes annotated directly: involved in, IEA (17):
FGF9, MMP2, FOXJ2, MFN2, MEF2D, RGCC, P2RY6, LDLRAP1, IGF1, JUN, IGFBP5, MMP9, DNMT1, ERN1, NR4A3, BMPR1A, ADAMTS1
